# utilization of phosphorus source: abnormal

Organism: Candida albicans SC5314
Source: Candida Genome Database phenotype annotations

The ability to utilize the specified compound as a source of phosphorus.

Genes whose perturbation gives this phenotype (1):
- PHO4 (phosphate-sensing transcription factor): null, homozygous diploid, systematic mutation set, MM base medium lacking potassium phosphate, severe growth defect, in contrast to the residual growth exhibited by most strains PMID:20041210
